DNA protection
Escherichia coli K-12, Gene Ontology annotations

Any process in which DNA is protected from damage by, for example, oxidative stress.

Identifier: GO:0042262
Parent terms: is a DNA metabolic process; is a cellular response to stress
Aspect: biological process
Evidence codes: IMP mutant phenotype

Genes annotated directly (1):
- sseA (3-mercaptopyruvate sulfurtransferase): acts upstream of or within, IMP PMID:28533366
